# Fetal Development-L1-Intestinal Epithelial Cells

Organism: Homo sapiens
Source: Enrichr library Azimuth 2023
Set type: marker genes of a cell type
Resource: https://azimuth.hubmapconsortium.org/

Genes (9):
- APOA1 (apolipoprotein A1)
- ARID3A (AT-rich interaction domain 3A)
- CPS1 (carbamoyl-phosphate synthase 1)
- HNF4A (hepatocyte nuclear factor 4 alpha)
- LGALS3 (galectin 3)
- MALRD1 (MAM and LDL receptor class A domain containing 1)
- MYH14 (myosin heavy chain 14)
- RAB11FIP1 (RAB11 family interacting protein 1)
- THRB (thyroid hormone receptor beta)
